Organism: Drosophila melanogaster
Source: FlyEnrichr library GO Biological Process 2018
Set type: genes annotated to a Gene Ontology biological process

Genes (9):
- Hsp70Aa (Heat shock protein 70 Aa)
- Hsp70Ab (Heat shock protein 70 Ab)
- Hsp70Bbb (Heat shock protein 70 Bbb)
- Hsp70Bc (Heat shock protein 70 Bc)
- Nup98-96 (Nucleoporin 98-96kD)
- Hsp70Bb (Heat shock protein 70 Bb)
- Parp1 (Poly-(ADP-ribose) polymerase 1)
- Nup50 (Nucleoporin 50kD)
- Hsp70Ba (Heat shock protein 70 Ba)

Gene set: heat shock-mediated polytene chromosome puffing (GO:0035080)
